Organism: Caenorhabditis elegans
Source: Alliance of Genome Resources disease annotations
Evidence codes: IEA electronic annotation

Associated genes (1):
- prx-3 (Peroxisomal biogenesis factor 3): implicated via orthology, IEA based on PEX3 (Hsa), Pex3 (Dme)

Disease: peroxisome biogenesis disorder 10A
A Zellweger syndrome that has material basis in homozygous mutation in the PEX3 gene on chromosome 6q24.
Identifier: DOID:0080484
Synonyms: PBD10A; peroxisome biogenesis disorder 10A (Zellweger)
Parent terms: is a peroxisomal biogenesis disorder; is a Zellweger syndrome
